Set: ZWINT
Species: Homo sapiens
Database: Harmonizome dataset Pathway Commons Protein-Protein Interactions
Description: ZW10 interacting kinetochore protein. This gene encodes a protein that is clearly involved in kinetochore function although an exact role is not known. It interacts with ZW10, another kinetochore protein, possibly regulating the association between ZW10 and kinetochores. The encoded protein localizes to prophase kinetochores before ZW10 does and it remains detectable on the kinetochore until late anaphase. It has a uniform distribution in the cytoplasm of interphase cells. Alternatively spliced transcript variants encoding different isoforms have been found for this gene. [provided by RefSeq, Jul 2008] (NCBI Entrez Gene Database, 11130)
Link: http://www.ncbi.nlm.nih.gov/gene/11130
Set type: interacting protein
Association: protein-protein associations from low-throughput or high-throughput protein-protein interaction data
Measurement: association by data aggregation

Genes (567):
UCHL3, RANBP17, DIDO1, RIMS1, RCN1, PPM1A, SMC3, MCM2, EHD1, COPB1, LIN7C, UBC, SPC25, PHAX, SPC24, RANBP1, PITPNA, ATG5, CTNND1, SMTN, PLIN3, RAB2A, AIDA, RABL6, RACGAP1,
GNAI3, RBX1, STX18, MAD2L1, SYK, CHP1, SCAMP1, SMC1A, NEDD1, UHRF1, KLC4, SMC2, GSK3B, DSN1, RABEP1, RUBCN, USP9X, CHMP1B, SEC61B, ADAM10, SKP1, VPS37B, DCTN2, PIGR, SEH1L,
MAPK3, SHB, ANAPC10, ARHGAP8, RALA, KIF2A, TLN2, EIF2B4, DNMBP, DYNC1I2, CALR, CADPS2, RAB8A, CDC42BPB, KIF20B, EIF2B1, RAP1A, ANXA6, CDC5L, VPS16, CISD2, SNAP23, ESPL1, CCNB1, EIF2B5,
STXBP3, ATP6V0C, EPHA2, RPS6KA5, PHB1, RRAS2, STAM, BAZ1A, HP, DIAPH1, EPS15L1, GPRC5A, ARF1, CDK4, OSBPL10, APP, UBR5, RAB6A, ERGIC3, GNA11, STX4, RAB14, TRAPPC4, NUDC, STAT1,
MIS12, ACOT11, ANXA4, SYNJ2BP, RAB23, NRF1, PHB2, CNPY3, NSMCE3, PPP1R7, PLEKHG3, RANGAP1, TRIM28, RHOT1, CETN3, AP2B1, RAB33B, KIF5B, AHNAK, CDK1, PRKDC, VPS35, MAPK7, NIBAN2, RAB21,
MAPRE1, LGMN, AKAP8L, GOLIM4, TRRAP, SCP2, DCTN3, PPP2CA, RAB11B, FGD4, NRBP1, DGKQ, COG4, GLYR1, RHOT2, RABAC1, PIK3R4, KLC1, CHD4, ARL2, HLA-C, DDX17, GAA, STX5, UNC93B1,
VPS4B, VPS36, LGR5, PLEKHA7, GIGYF2, DOCK1, TBC1D4, SCARB2, UVRAG, ATP6V1H, PPP1CB, STARD5, GRB2, XPO4, TJP1, EXOC3, LMO7, APOA1, EXOC4, CHMP1A, RINT1, XPO7, SLC30A9, CHMP2A, PRAF2,
VPS26A, SPECC1L, LAMP1, CASK, BUB1, CDC26, MVP, URGCP, NUP50, ANXA11, ERGIC1, SDF4, SNX3, PDS5B, SCAMP3, PDCD6IP, NSL1, BECN1, SNAP29, SEPTIN14, PTK2, LRCH4, TTBK2, ILKAP, SNX1,
ANXA1, ANXA5, SNF8, RAB43, NSF, ATP6V0D1, COPG1, PIK3R1, SLC25A33, VPS33B, RAB17, TAP2, STX12, EIF2B3, PRKAR2A, VPS33A, SEPTIN11, EPB41L2, EXOC2, PDCD6, GOSR2, CDC20, PRKAG1, VAMP7, VAPA,
STARD10, BLOC1S5, PITPNB, MAFB, ELMO3, GSPT1, SMC4, ARAP1, FGB, ANAPC2, WASHC2A, EXOC8, TRIM29, PGAM5, TEC, ERLIN1, ZW10, IQGAP2, DDX5, GNB1, MAPKAPK3, COPZ1, PTOV1, TNFAIP8, CCND1,
ATM, RALB, HOOK1, SMAD2, STEAP3, SEL1L, OSBP, USH1C, PHKA2, PLA2G4A, SWAP70, ANAPC5, ARHGEF10L, SNAPIN, MAP2K4, CACYBP, SEC23A, ATP6V1D, ANKRD11, AKAP8, STX3, SGF29, BICD2, PLEK2, DOCK6,
AP1G1, ACTN4, SERPINA1, ARL6IP1, PPP4R3A, ARHGAP35, ANXA3, HTT, CENPV, NRAS, NDC80, CLU, TFRC, BCAP31, VAC14, RASL11A, MAPK8, EXOC1, CSNK1A1, VIPAS39, SGK3, WASF2, ATG14, VAMP8, AP1M2,
SPTBN1, CNBP, GOSR1, GNAI1, TMED10, USE1, TAP1, TRIM5, VASP, STAG2, ATP6V1E1, SNX4, NRBF2, TOM1, TLN1, SEC61A1, CSNK2A2, PDCD4, TP53BP2, CBX3, TRABD, ATP6V1C1, ANXA7, RAPGEF4, CKAP5,
COMMD3, CLTA, EXOC6, RSU1, ABR, TJP2, RSF1, ERLIN2, RAB35, RRBP1, VTA1, TSC1, VPS29, EPS8, PIN1, PLEKHA5, VAPB, ARF4, ASAH1, PDE4D, COPE, RABL3, RAB1A, SNX13, TBC1D7,
NCAPG, IPCEF1, RAB10, PKN2, RAB19, RMND1, VPS28, TP53, FGA, ATP6V1A, CNN2, PPP5C, RAP1GDS1, VAV2, HSPA1B, CALU, FNBP1L, KIF1A, ANAPC7, SCFD2, RAB5C, PSEN1, ANAPC1, BEGAIN, CPNE1,
CHD3, DNM2, RAB3GAP1, CPNE3, ZFYVE1, SNX12, NUF2, RAB9A, KNL1, RUBCNL, LIG4, XPNPEP3, ANAPC16, RAB13, PTP4A1, CCDC50, XPOT, FLOT1, NAPG, PLEKHA2, ULK3, VPS25, SEPTIN2, USP8, PLEKHH1,
SNPH, TAGLN2, SIGMAR1, EIF2D, TF, DZIP3, TRIM24, SYNE2, PPP1CA, NPR1, BCCIP, CDC27, RHOA, RAN, HCFC1, MAPK8IP3, SEC31A, SLC27A4, MOSPD2, EXOC7, STAT3, CCN1, PRKAB1, VTI1A, ZWILCH,
HNRNPH1, ARL1, MYH9, GNAI2, ZFPL1, MTOR, RAP2B, DYNC1LI2, STAMBPL1, PTPN1, CHMP5, WASL, GNAS, ECSIT, CTNNB1, BAZ1B, GBF1, AMBRA1, RIF1, ATP6V1B2, EXOC5, ODF2L, GOLPH3, ATP6V1C2, CCNB2,
SFT2D3, STX16, SNX5, CDC42, AP3D1, SNX2, HGS, BLOC1S6, FRMPD3, SEC22B, KLC2, EHD4, PCM1, CFL1, BCAP29, SEPTIN7, FLNB, ANAPC13, PIK3C2B, ANAPC4, CDK5, CLTC, STAG1, HMMR, COPB2,
AKT1S1, RAB5B, LMNB1, PMF1, SMG5, TRAPPC3, CALCOCO1, SMAD4, VPS4A, TXLNA, PRKCD, IQGAP1, MAP2K3, RTN3, STXBP2, HNRNPF, ARL8A, RAB18, ADRM1, MYOF, EIF2B2, RACK1, STX17, CDC23, RHEB,
SAR1A, JAK1, SCAMP2, BIN1, ANXA2, SEPTIN9, PLS1, PPP1R9B, RAB5A, CANX, CDIPT, COG3, TRIM17, SCFD1, PLA2G4B, MYO7B, EPS8L2, PLEKHF2, VPS18, HNRNPU, MARK2, PLEC, SEPTIN8, ATP6V1G1, AP2A1,
KIF4A, MAPK14, IQGAP3, ANXA9, SNX14, IST1, AGK, BET1, VPS51, KIFC1, STOML2, MYPN, DST, CAB39, PDS5A, ACAP2, TM9SF1, GOPC, CDC16, EPS8L3, SACM1L, ATG7, PIK3C3, BUB1B, TXLNG,
RAC1, TPX2, MAPK1, PIBF1, GRIPAP1, GDI2, RAB7A, DUSP3, SEPTIN10, AFG3L2, VAMP3, LRP10, ARCN1, DGKK, DOCK5, DYNC1H1, ASPSCR1
